regulation of leukocyte cell-cell adhesion
Xenopus tropicalis, Gene Ontology annotations

Any process that modulates the frequency, rate or extent of leukocyte cell-cell adhesion.

Identifier: GO:1903037
Synonyms: regulation of leukocyte adhesion; regulation of leukocyte cell adhesion
Parent terms: is a regulation of cell-cell adhesion
Regulates: regulates leukocyte cell-cell adhesion
Child terms with annotated genes: negative regulation of leukocyte cell-cell adhesion (18); positive regulation of leukocyte cell-cell adhesion (22)
Aspect: biological process
Evidence codes: IEA electronic annotation

Genes annotated directly: acts upstream of or within, IEA (43):
bcl6 btn2a1 btn2a2 btn3a2 btnl10 btnl8 cd274 cd86 hhla2 icoslg jak3 LOC100485233 LOC100486158 LOC100486763 LOC100489603 LOC100492877 LOC100494525 LOC100495215 LOC100495695 LOC100496169 LOC100496798 LOC100496873 LOC100496876 LOC100497039 LOC100497195
LOC101731430 LOC101731445 LOC101732679 LOC101733331 LOC101733514 LOC101733573 LOC101733623 LOC105945166 LOC105945593 LOC105945712 LOC108644855 LOC116406483 LOC116406665 LOC116406856 LOC116411566 pdcd1lg2 vtcn1 vtcn1.2

Further genes annotated to more specific terms (29):
cd80, lgals9c, LOC108645255, LOC105948244, tnfaip8l2, dock8, LOC101731191, igf3, mhc2-dma, tnfrsf21, lgals9, hsph1, LOC100489320, mhc2-daa, vsir, ptpn22, cyrib, ambra1, LOC105945375, klhl25, mhc2-dcb, lgals9b, icos, cblb, tnfrsf14,
hspd1, mhc2-dab, igf2, pag1
